Gene list: Hydropic Degeneration (MPATH:817)
Species: Mus musculus
Database: Enrichr library KOMP2 Mouse Phenotypes 2022
Set type: genes associated with a phenotype
Resource: https://www.mousephenotype.org/

Genes (14):
Abce1 Acad10 Atl3 Chchd7 G2e3 Gls2 Klhl12 L2hgdh Rnf10 Sacs Sgsh Smpdl3a Tenm4 Vps13b
